FANCD2
Homo sapiens, miEAA, miRTarBase mature

microRNAs (9):
hsa-let-7b-5p hsa-miR-193b-3p hsa-miR-331-3p hsa-miR-34c-3p hsa-miR-505-3p hsa-miR-618 hsa-miR-6870-3p hsa-miR-759 hsa-miR-769-5p
